positive regulation of chemokine production
Homo sapiens, Harmonizome dataset GO Biological Process Annotations 2023

Any process that activates or increases the frequency, rate, or extent of chemokine production. (Gene Ontology, GO_0032722)

Link: http://amigo.geneontology.org/amigo/term/GO_0032722
Set type: biological process
Association: gene-biological process associations from curated gene annotations
Measurement: association by literature curation

Genes (54):
- LGALS9 (galectin 9)
- IL6R (interleukin 6 receptor)
- MAVS (mitochondrial antiviral signaling protein)
- TLR4 (toll like receptor 4)
- AIRE (autoimmune regulator)
- AZU1 (azurocidin 1)
- IL33 (interleukin 33)
- CSF1R (colony stimulating factor 1 receptor)
- IFNG (interferon gamma)
- IL7 (interleukin 7)
- AIF1 (allograft inflammatory factor 1)
- FFAR3 (free fatty acid receptor 3)
- IL1B (interleukin 1 beta)
- ALOX15B (arachidonate 15-lipoxygenase type B)
- EGR1 (early growth response 1)
- IL17RA (interleukin 17 receptor A)
- TNFSF4 (TNF superfamily member 4)
- TLR9 (toll like receptor 9)
- AGER (advanced glycosylation end-product specific receptor)
- TLR3 (toll like receptor 3)
- C5 (complement C5)
- DEFB124 (defensin beta 124)
- OAS3 (2'-5'-oligoadenylate synthetase 3)
- HMOX1 (heme oxygenase 1)
- OAS1 (2'-5'-oligoadenylate synthetase 1)
- ADAM17 (ADAM metallopeptidase domain 17)
- LCP1 (lymphocyte cytosolic protein 1)
- HMGB1 (high mobility group box 1)
- EIF2AK2 (eukaryotic translation initiation factor 2 alpha kinase 2)
- SYK (spleen associated tyrosine kinase)
- ADCYAP1 (adenylate cyclase activating polypeptide 1)
- PYCARD (PYD and CARD domain containing)
- APP (amyloid beta precursor protein)
- F2RL1 (F2R like trypsin receptor 1)
- WNT5A (Wnt family member 5A)
- HIF1A (hypoxia inducible factor 1 subunit alpha)
- CD74 (CD74 molecule)
- MBL2 (mannose binding lectin 2)
- IL17F (interleukin 17F)
- ADIPOQ (adiponectin, C1Q and collagen domain containing)
- CHIA (chitinase acidic)
- TSLP (thymic stromal lymphopoietin)
- IL18 (interleukin 18)
- TLR7 (toll like receptor 7)
- TNF (tumor necrosis factor)
- CD84 (CD84 molecule)
- FFAR2 (free fatty acid receptor 2)
- IL17A (interleukin 17A)
- CLEC7A (C-type lectin domain containing 7A)
- TWIST1 (twist family bHLH transcription factor 1)
- TLR2 (toll like receptor 2)
- TIRAP (TIR domain containing adaptor protein)
- IL6 (interleukin 6)
- DDX3X (DEAD-box helicase 3 X-linked)
